GO term: DNA clamp unloader activity
Species: Rattus norvegicus
Database: Gene Ontology annotations
Description: Facilitating the opening of the ring structure of the PCNA complex, or any of the related sliding clamp complexes, and their removal from the DNA duplex, driven by ATP hydrolysis.
Identifier: GO:0061860
Synonyms: DNA clamp unloading activity
Parent terms: is a ATP-dependent activity, acting on DNA
Aspect: molecular function
Evidence codes: IBA biological aspect of ancestor; IEA electronic annotation; ISO sequence orthology

Genes annotated directly (2):
- Atad5 (ATPase family, AAA domain containing 5): enables, IBA; ISO
- Rfc1 (replication factor C subunit 1): enables, IBA; IEA; ISO
